Organism: Rattus norvegicus
Source: Reactome, Enrichment Map gene sets
Note: members projected from human orthologs

Genes (4):
- Creb3 (cAMP responsive element binding protein 3)
- Creb3l3 (cAMP responsive element binding protein 3-like 3)
- Crebrf (CREB3 regulatory factor)
- Mbtps1 (membrane-bound transcription factor peptidase, site 1)

Pathway: CREB3 factors activate genes
Identifier: 10186803
